Relations of Homo sapiens FBXO38 in MSigDB transcription factor motif sets, through Pathway Commons

FBXO38 has its expression controlled by ELK1.